Organism: Homo sapiens
Source: ChEA3 tissue library, colon
Content: genes co-expressed with the factor in samples of this tissue

Co-expressed genes (300):
EP300, SPEN, CREBBP, KMT2D, ARID1A, JARID2, ATXN7, LARP4B, SMCR8, SETD2, SON, EP400, ZNF609, ZNF592, NBPF10, ATXN1L, CBL, SRCAP, NCOA6, KDM3B, HIPK1, SIPA1L1, MAML1, SRRM2, PHF8,
KMT2A, FAM117B, CD101, HECTD4, KAT6A, LATS1, NBPF14, PPTC7, BRWD3, RFX7, KANSL1, NBPF19, FOXJ3, PRRC2C, ARHGEF11, FAM193A, HIVEP1, CDK12, NIPBL, HIVEP2, RP11-274B21.1, SETD5, GAB2, KDM6B, SP1,
RP11-384K6.6, AKAP13, NUP214, DCAF7, FBXO11, ZSWIM6, INO80D, NBPF12, ZNF318, KDM2A, NSD3, KMT2E, JMJD1C, ZXDC, PPP1R15B, DIDO1, DNHD1, MYCL, AGO2, ADNP, KMT2C, MED13L, ZNF217, BPTF, ZCCHC14,
UBR4, GPATCH8, BRD1, NOTCH2, USP24, STK4, ASXL2, YLPM1, PUM2, BICRAL, INO80, OSBPL11, MAP3K2, DDI2, ZNF516, PRRC2B, ATP2A2, POGZ, DMXL2, KDM6A, SMG1, CH17-472G23.4, ZKSCAN8, NAP1L4P1, ANKHD1,
TMEM131, AP1G1, TRRAP, POM121, MYSM1, PCGF3, ITSN2, NCOA2, UBN2, MAP3K1, DGKD, APAF1, ZCCHC2, BOD1L1, STRN, BAZ2A, RAPGEF1, USP7, CLCN6, SPDYE2, DNAH1, LIMD1, NANOGP4, SMG7, HERC1,
AC124914.3, NBPF26, CELF1, RC3H1, MED14, GRK3, NFKB1, MS4A14, SETD1B, GOLGA8N, EEIG2, BRD4, ZNF267, HCFC1, CAP2P1, SEC16A, RP11-848G14.5, CICP14, ZMIZ1, TNRC6A, RREB1, R3HDM2, GPRIN3, SOS1, TTYH2,
RP11-460E7.8, WDR26, TEP1, CNOT1, ZFC3H1, NPIPB4, TET2, MTRNR2L11, CH17-8C20.5, ANKHD1-EIF4EBP3, ASH1L, CLEC4F, TP53BP2, CLUHP3, MAN2A2, TRIM25, NSD2, DYRK1A, HIPK2, ZBED4, STK35, PDPK1, FAT2, PDPK2P, MED12,
KAT6B, NFAT5, PHF2, DDX17, MSL1, IGHEP2, EPB41, MED13, KLF3P1, SMIM35, NBPF11, NCOA1, SFMBT2, RIC1, ARK2N, TRAPPC10, ETV6, MYO9B, NONOP2, FMR1, MADD, OTUD4, ZC3H11A, MPEG1, EFCAB14,
TSC1, TSSK4, MOB1A, NR2C2, TLK2, SIAH1, CHD7, UBP1, NSD1, FARP2, SSH2, MYCBP2, NR4A2, FNIP2, DICER1, BCOR, SCAF4, FCGR2C, BRAF, TUT7, CRAMP1, HELZ, GBF1, CCL3L1, DIP2A,
ZBTB34, BRD10, FNBP4, USF3, ATF7IP, CCDC93, TULP4, UBE3B, WNK1, PATL1, GATAD2B, RALGAPB, LARP1, RUFY3, ITPR3, MDC1, N4BP1, RBM26, UBN1, DIAPH1, TAF4, QSER1, SFSWAP, TAOK1, AMPD2,
NUMA1, DOT1L, IGF2R, WASHC2C, SCAF11, RP13-128O4.3, PIKFYVE, ZC3H12C, RRN3P2, SLC25A44, DISC1, SPDYE5, KMT2B, MTCO1P1, EML4, ATP11A, OR2T7, TASOR2, C9orf72, WAC, ELF4, DOCK5, PIK3R6, NCOA3, UBR2,
FAM120A, SNRNP200, LIPN, OTULIN, RP11-34E5.4, RBM25, PLAGL2, RAP2C, KIAA1671, GCNT7, MTOR, PDPR, MBTD1, TRIO, PI4KA, RP11-274B21.2, PRPF8, MVB12B, PRMT2IP, TBC1D9, FOSL2, SETX, ZNF75D, PCF11, ANKRD11

Transcription factor: TET3 (tet methylcytosine dioxygenase 3)
